Organism: Mus musculus
Source: TFLink, small- and large-scale evidence

Targets (1):
Hoxa9

Transcription factor: Cdx4 (caudal type homeobox 4)
